HP_INTRAHEPATIC_BILE_DUCT_DILATATION
Homo sapiens, MSigDB 2026.2.Hs, Human Phenotype Ontology

Intrahepatic bile duct dilatation. Increased diameter (caliber) of intrahepatic bile ducts (bile ducts that transport bile between the Canals of Hering and the interlobar bile ducts). [PMID:32386558]

Exact source: HP:0033149

Members (7):
FLT3LG, IFT56, KIF3B, MED12, TMEM67, UGGT1, WDR19
